# Z-Val-Ala-Asp fluoromethyl ketone

Organism: Homo sapiens
Source: Probes & Drugs

Targets (4):
- CASP8 (caspase 8): biochemical pActivity 7.75
- CASP6 (caspase 6): inhibitor; covalent; biochemical pActivity 6.23
- CASP3 (caspase 3): biochemical pActivity 6.09
- CASP1 (caspase 1): inhibitor; covalent; biochemical pActivity 7.82
